optic atrophy
Homo sapiens, Harmonizome dataset DISEASES Text-mining Gene-Disease Association Evidence Scores

Xref MGI. (Human Disease Ontology, DOID_5723)

Set type: disease
Association: gene-disease associations from automated text-mining of biomedical literature
Measurement: association by text-mining

Genes (227):
WFS1, OPA1, OPA3, MFN2, TMEM126A, MFN1, MTRFR, C19orf12, CISD2, EIF2B4, TCIRG1, SPG7, EIF2B3, TST, MTPAP, HMGCLL1, AP5Z1, PANK2, OPN4, BTD, PRPS1, MTRF1L, MTRF1, AUH, DNM1L,
SERAC1, EIF2B5, TSEN54, RARS2, EIF2B1, CCDC50, WASHC5, ZNF592, TRAK2, SPG11, CLCN7, GALC, TIMM8A, TWNK, SLC25A40, IKBKG, NR2F1, ZFYVE26, LRPPRC, CYB5B, AAAS, NMNAT1, PLA2G6, SLIRP, SURF1,
BOLA3, TSHZ3, TRAPPC10, DGKG, SLC33A1, VRK1, SIL1, GSAP, OSTM1, PEX1, FIS1, DPM2, UPB1, APPL1, RHOT1, MMACHC, PEX26, SDHA, NBAS, CASK, URI1, ZFYVE27, DPM3, DNAJC19, DNM1,
KIF5A, TSFM, EIF2B2, SPG21, ETF1, DGKQ, INS, CROT, ERLIN2, ATP5F1E, SRD5A3, ATCAY, HLCS, GLRX5, DPM1, RHBDL1, DGKA, GDAP1, NYX, ST3GAL5, SLC19A2, POLG, YME1L1, PRLH, PARL,
LETM1, LIAS, TMEM70, AVP, PRICKLE1, GCSH, NDUFV2, IMMT, POLG2, REEP1, SACS, CISD1, RBM10, SEMA6A, CTDP1, SPAST, CLEC3A, CLEC2B, SLC25A4, GZMK, RAB3GAP1, CFAP410, AFG3L2, CLEC10A, GJC2,
NBPF1, HSPA5, XG, BCS1L, MCOLN1, IMPACT, FA2H, GAD2, ZNF763, ZNF569, ZNF629, ZNF501, MFF, FXN, NPTX2, LAMA3, NDUFS3, SMURF1, ZNF44, KIF1A, BCL6B, ADO, GLDC, ANTXR1, SPART,
SLC52A3, CHRM1, ATP1A3, ATP6V0A1, NIPA1, PRCD, HMGCL, FKTN, OFD1, MMAA, SUMF1, FNDC3A, PLP1, PANK1, MRPL58, PLEKHG4, NF1, BCAN, SMTNL1, POMC, ZNF436, ATL1, ATAD3A, RPE65, L1CAM,
DRD5, GRK1, SDCBP, RDH5, ANKH, HM13, GCNT2, KIF21A, PROKR2, NPS, RING1, AQP2, LONP1, CACNA1F, NGB, HEXD, SCG5, TPP1, DDR2, THEM4, SLC16A2, PPT1, SETX, MYOC, PDE6B,
GABRB3, CALB1, AIFM1, ALMS1, PDLIM1, TARP, NDUFS2, PHGDH, ATXN3, FES, PROK2, CLN3, CA2, FLNA, GNB1, DHODH, TFG, PNPLA6, CP, ZKSCAN7, BTK, BSCL2, POMGNT1, CHD7, LMNB1,
MVK, GCG
